Disease: Perry syndrome
Species: Homo sapiens
Database: Alliance of Genome Resources disease annotations
Description: A syndrome characterized by parkinsonism, hypoventilation, depression, and weight loss and that has material basis in heterozygous mutation in the DCTN1 gene on chromosome 2p13.
Identifier: DOID:0060486
Synonyms: parkinsonism with alveolar hypoventilation and mental depression
Parent terms: is a autosomal dominant disease; is a Parkinsonism; is a syndrome; is a Hypoventilation
Evidence codes: IAGP association of genotype and phenotype; IEA electronic annotation; IEP expression pattern

Associated genes (2):
- DCTN1 (dynactin subunit 1): marker, IEP PMID:28789478 | implicated, IAGP PMID:20702129; IAGP PMID:19136952; IAGP PMID:28789478; 1 more | implicated via orthology, IEA based on DCTN1-p150 (Dme), Dctn1 (Mmu)
- TARDBP (TAR DNA binding protein): marker, IEP PMID:28789478
